Organism: Sus scrofa
Source: Gene Ontology annotations
Aspect: biological process
Evidence codes: IBA biological aspect of ancestor; IEA electronic annotation; ISS sequence or structural similarity

Genes annotated directly (6):
- VIM (vimentin): involved in, ISS
- NTN1 (netrin 1): involved in, ISS
- ZFYVE27 (zinc finger FYVE-type containing 27): involved in, IBA
- ISLR (immunoglobulin superfamily containing leucine rich repeat): involved in, IBA
- ISLR2 (immunoglobulin superfamily containing leucine rich repeat 2): involved in, IBA
- JUP (junction plakoglobin): involved in, IEA; ISS

Genes annotated directly: involved in, IEA (6):
CDH2, GOLGA4, MAP3K13, POU4F2, SEMA7A, TWF2

Further genes annotated to more specific terms (3):
- VEGFA (vascular endothelial growth factor A)
- NRP1 (neuropilin 1)
- DSCAM (DS cell adhesion molecule)

GO term: positive regulation of axon extension
Any process that activates or increases the frequency, rate or extent of axon extension.
Identifier: GO:0045773
Synonyms: up regulation of axon extension; up-regulation of axon extension; upregulation of axon extension
Parent terms: is a positive regulation of cell growth; is a regulation of axon extension; is a positive regulation of developmental growth; is a positive regulation of axonogenesis
Regulates: positively regulates axon extension
Child terms with annotated genes: positive regulation of axon extension involved in axon guidance (3)
